GOBP_POSITIVE_REGULATION_OF_CYTOKINE_PRODUCTION_INVOLVED_IN_INFLAMMATORY_RESPONSE
Homo sapiens, MSigDB 2026.2.Hs, GO biological process

positive regulation of cytokine production involved in inflammatory response

Exact source: GO:1900017

Members (35):
MIR21 CLEC7A IL36R TNF TLR6 IL17REL GBP5 IL17D MIR324 MIR675 MAPK9 IL6 NOD2 IL17RA STAT3 IL17RE IL36G TLR3 XBP1 CARD9 IL17RB IL17RC IRF3 IL1RAP IL36A
CD6 HIF1A APPL1 IL17A MYD88 TICAM1 IL36B RELA TLR4 MIR17
